Organism: Gallus gallus
Source: Gene Ontology annotations
Aspect: molecular function
Evidence codes: IEA electronic annotation

Genes annotated directly (2):
- NOS2 (nitric oxide synthase 2): enables, IEA
- NOS3 (nitric oxide synthase 3): enables, IEA

GO term: tetrahydrobiopterin binding
Binding to a tetrahydrobiopterin, 5,6,7,8-tetrahydrobiopterin or a derivative thereof; tetrahydrobiopterins are enzyme cofactors that carry electrons in redox reactions.
Identifier: GO:0034617
Synonyms: BH4 binding; H4biopterin binding; sapropterin binding
Parent terms: is a binding
